GO0015844 monoamine transport
Mus musculus, miEAA, miRWalk GO mature

microRNAs (4):
- mmu-miR-16-5p
- mmu-miR-24-3p
- mmu-miR-340-5p
- mmu-miR-362-5p
